Organism: Homo sapiens
Source: Harmonizome dataset TargetScan Predicted Conserved microRNA Targets
Set type: microRNA
Association: target gene-microRNA associations predicted using conserved miRNA seed sequences
Measurement: association by computational motif search

Genes (166):
MSX2, MORF4L2, NSD3, ZNF410, GLRA4, POLR2D, DCAF16, TXLNG, PLK2, NCOR1, SPECC1, PPME1, GBA2, RGSL1, RAB22A, FBXL16, IL18BP, PLEKHA8, TAL1, NECTIN1, LAS1L, MMAB, ARMC5, MYLK2, METTL8,
PTPRF, TSPAN33, WDR1, DCDC2B, FBXO25, GPR39, FBXO11, DFFB, CNOT1, PAMR1, PPP2R5D, ZFAND5, ZNF217, STK40, DBNDD1, GLTP, GLG1, TSC22D3, WDFY1, FOXP2, ARMC7, WASF2, PDSS2, ZNF609, CSNK2A1,
TACC1, LSM12, SMARCC2, STX1A, STXBP4, DNAJB1, SHROOM2, FAM163A, PGK1, SASH1, RREB1, MSL2, TBL1XR1, C1orf226, FUZ, TGOLN2, SIX5, CTDSPL, EHD2, CASK, SYT9, ARHGAP42, MAP3K9, KCTD7, DCX,
ZC3H10, KCNE5, CMIP, PDE4D, NAA60, GNAT1, LRP3, CBX6, SBF1, COLQ, ZSWIM5, EHMT2, AHCY, HSPB6, MLLT6, TANC2, RGR, IRF2BP2, SFXN2, RBFOX2, VWA3A, CUEDC1, KIAA0930, CHD5, CCDC93,
USP9X, NGFR, RAB8A, NRXN2, TYRO3, MTCH1, SLC37A2, NFIX, KLLN, NR2F1, INSIG1, CCDC141, MRPL30, MARCHF1, FAM219A, MCTP2, FOXP4, IVD, SOX12, MCTS1, TXLNA, FRMPD4, TNS2, GCK, NALF2,
FAM53C, MEX3A, GAS7, ELAVL3, ATP2B1, DHDDS, SZRD1, LMTK2, SLAIN2, CD6, ZNRF1, SETBP1, CBFA2T2, SLC9A1, TENT4A, PFKFB2, PPARGC1B, SDC3, KMT2D, ZMIZ2, AGAP2, FLT1, UTP25, SHANK2, PLEKHM3,
ANKRD52, UBFD1, LDLRAD2, GABRA4, BAG1, STX17, SOCS3, AAK1, RIMKLA, PHF24, RNF24, GRIP2, HIF1AN, ZNF618, STUM, ADCY1

Gene list: hsa-miR-4675
Link: http://www.targetscan.org/cgi-bin/targetscan/vert_70/targetscan.cgi?mirg=hsa-miR-4675
